# spermatogenic failure 89

Organism: Xenopus laevis
Source: Alliance of Genome Resources disease annotations
Evidence codes: IEA electronic annotation

A spermatogenic failure characterized by severely reduced progressive motility of sperm that has material basis in homozygous or compound heterozygous mutation in the AK9 gene on chromosome 6q21.

Associated genes (1):
- ak9.L (adenylate kinase 9 L homeolog): implicated via orthology, IEA based on AK9 (Hsa)

Identifier: DOID:0070588
Synonyms: SPGF89
Parent terms: is a autosomal recessive disease; is a spermatogenic failure
